Muscle Fibrosis
Homo sapiens, Harmonizome dataset DisGeNET Gene-Phenotype Associations

Link: https://www.disgenet.org/browser/0/1/0/C0877009
Set type: phenotype
Association: gene-phenotype associations curated from genetic association studies
Measurement: genetic association by data aggregation from genome-wide association and other genetic association studies

Genes (31):
DYSF, CAV1, DCN, TIMP1, IL6, UTRN, CCN2, PDGFRB, VCAM1, FRG1, SMOX, ACTB, DUSP10, TSPO, CXCL8, LAMA1, ARG1, DMD, CHRM3, ALPL, CTNNB1, AGT, TGFB1, RIPK3, SMN1,
SIRT1, SERPINE1, MSTN, SMN2, TLR9, FHL1
